layer 1 of PCx
Mus musculus (genes given as human orthologs), Harmonizome dataset Allen Brain Atlas Adult Mouse Brain Tissue Gene Expression Profiles

Set type: tissue
Association: gene-tissue associations by differential expression of gene across tissues
Measurement: gene expression by in situ hybridization

High expression (1355):
LUC7L2, FXR1, YWHAH, C5orf34, QRICH1, VPS26C, ADAP1, RAB3GAP2, DBR1, RBM15B, PNISR, MAGI2, ZBTB45, HERC3, MGAT2, BRWD3, CAMSAP2, APLP2, NDRG3, TTLL1, SMC4, TNNT3, NCDN, BNIP5, PCDHB15,
RBM5, TBP, VCP, CAPN5, FAM216A, PLA2G4E, SLC39A1, GADD45A, CHRM3, ATP6V1B2, WDR26, FAM124A, CDK10, VGLL4, RNF145, ZNF280B, DCTN3, RNF146, GATAD2B, AGMAT, SGSM3, UQCC2, AMMECR1L, SHC2, GSDMA,
RASSF3, HPGDS, CHKA, CDK11A, B4GALT6, RELCH, ASPSCR1, WDR12, SSR4, APP, TECPR2, RBP2, CELF3, AK1, COMMD3, DHRS3, PRKCSH, TLNRD1, TMEM151A, CNOT10, IL13, CDC27, LRRC41, SRPK2, GRID1,
SACK1G, SSB, DACT2, EFNB1, SEMA3G, PSMB3, TPR, EXTL1, MYO9A, CLINT1, RBBP4, PPP1R37, CRY2, LRWD1, TP53I11, RBM7, PDCD4, RAPH1, BLTP3B, XAB2, STARD8, TRAK2, NME7, SPOP, VIRMA,
ARID4A, ABHD14A, RNMT, FBXL19, NCOR2, YKT6, EGLN1, CDCA8, ZNF830, DOLPP1, SETD2, CABIN1, LARS1, PAK1, PMM1, UBE2G1, SNW1, PPP1R3F, ARFGEF3, DPEP3, PRICKLE2, DYM, MYO1B, MAN1A2, SMARCC2,
XPO5, ACSM3, NUDT16L1, NUDT5, ZNF23, RANBP3, IPO7, SBNO1, FAM193A, DNAJC8, UTP25, CRYBB1, IRF2BPL, DNAJC4, WRAP73, STARD3, TBL1XR1, RABEPK, OLFM2, SRSF6, SPIN1, RAD51, MMP16, POLB, PEBP1,
RILPL2, FKBP15, BMP1, PPP1R3C, PITX1, ZNF25, CTDNEP1, TGM4, SLC35D4, RNF214, CSNK2A1, OCIAD2, NCOA1, ARK2C, QTMAN, TM4SF5, BOD1, TPPP, ACAP1, GIPC1, SOAT2, PAK6, FBXO22, G2E3, ELOA,
CCNT1, GID8, SSNA1, SUMO1, DPF1, MPV17L, TMEM138, TOMM22, DPP8, MIB1, LRRC73, STRAP, TREM2, PTK2, PSME3IP1, PUM2, C19orf67, KDM5C, CTU1, IGFN1, ADIPOQ, TXLNB, MRPL40, UBE4B, METTL23,
SMNDC1, DLGAP3, APBB3, NMD3, LNPK, TLCD3A, TPI1, ASIC4, SNX9, CSGALNACT1, HEBP2, TTC23, SUSD4, CACNG2, ANKS3, RTL6, HSPA2, BMF, ORC6, BRF1, CLEC4F, EIF4EBP1, OSTM1, CKAP5, KPNB1,
TRAM1L1, SH3PXD2A, CAV2, HLX, TPD52L2, GIPR, ZNF507, OSGEP, MAP3K10, BRK1, ZNF771, PCID2, KATNAL1, RPF2, RIPOR1, SORL1, ATP8B2, ADRM1, HNRNPUL2, KIAA0319, KCNB1, MAGEH1, CBFA2T2, LMTK2, SYNPO2L,
BLM, KLF12, GRIA3, RAB6A, VAPA, WNT9A, TTLL11, PAWR, UBA3, NOXA1, RBM34, DLGAP2, C2orf69, CER1, EXT2, SUPT6H, RNASEH1, CDK9, CASC3, CNBD2, RAB17, MRPS17, MFAP1, HPS6, MLLT1,
LRRC57, H2BC17, LRRC4C, IFFO2, GGNBP2, PHF8, CYLD, TMEM109, GNB1, LYSET, ZDHHC8, ABRACL, UBL3, USP43, F2RL1, TXN2, CIP2A, DYNC1H1, KPNA1, DCTN6, CBX4, NECTIN2, MAPK4, LCN12, OXSM,
YTHDF1, CDK5R1, ARHGEF2, ERF, CLIP1, LIMCH1, AIP, MTFR1L, VASN, SINHCAF, SELENOK, TCEAL9, PEX11G, RPRD1A, CLPS, TG, DHH, CSTF3, UEVLD, CCKAR, ENSA, PADI4, MPRIP, FOXO3, CHRND,
CORO1B, SLC1A2, PDIA6, CIBAR1, UNC50, DTNB, CRPPA, SPAG7, TMBIM4, TMEM132D, CCDC9, STK25, RLF, LTB, RHBDL1, DENND4A, OR52H1, SLC41A2, SOS1, TMEM263, KRT82, DNASE1L1, MEDAG, MSL2, MAP6,
DTWD1, SYT1, RXYLT1, IFRD1, RTL1, TRUB2, CYB5D1, MAP9, ZC3H18, OPCML, PAM, LEMD2, KAT7, ZC3HAV1, PACS1, RPP25, REPS2, KLHL41, DLG1, BANP, USP7, INPP5D, COPG1, CCK, CTNND2,
U2AF2, SEC24C, CCT5, SMAD3, METTL3, TMED6, IL23A, SPRY2, TMEM68, NOAZFP, NOC4L, ZNF239, CUBN, EPS8L3, AMD1, GAPVD1, TFAM, DUSP18, GABRA1, MAN2A1, RARS2, RPUSD1, SPCS1, SLITRK5, PCSK9,
TMEM196, MRPL58, ARIH2, KDM4B, TIPE2, DDX19A, GGT6, PDCD1LG2, CILK1, SV2B, MYLK3, AGO3, RNF25, WDR48, IFNAR1, USP19, YWHAZ, KNSTRN, NR4A1, EFNA5, TADA1, IGFBP6, AP1AR, KPNA6, LTK,
USP4, ENC1, PANK1, NPBWR1, ARNT2, IMP3, KLHDC1, RGS4, POP1, MCM3AP, COG4, GNRHR, ARL5C, MYL2, JSRP1, KRT77, MAD2L2, KLK5, DARS2, TMPRSS11E, UNC45A, OSGIN2, HS6ST3, DPP3, XTBD1,
MYO3B, MLLT3, CAMTA2, TMEM42, FCF1, PRR9, FZD3, OTUD4, PWWP2A, NECTIN3, GIMAP6, IGSF8, DNAJB12, NCAPG, GNB5, SRFBP1, ZNF628, STAP1, ZWINT, LRRC59, ARFIP2, MRPL55, CEP89, SCYL2, SRM,
MYRIP, CELA2A, HGF, KLHL6, RITA1, SEC13, PCDHB4, AGO2, TNFRSF19, CNTN3, TMCC2, TRA2A, HCAR1, ZSCAN30, DLG5, GLIS1, PLEKHA4, ITPA, ULBP1, DUOXA2, GOLGA2, TPRG1L, TRIM2, GCA, IL12B,
UBR3, NECTIN1, TMEM221, SESN2, HNRNPF, ZBTB38, TAF3, POFUT3, MTARC2, ACAD10, TES, PLD4, TXNL4B, GPR158, PPIC, CDC42SE2, CFAP57, CDCA3, GNL2, SNN, TMEM120B, SPATA2L, CCR7, BET1L, TOE1,
LANCL1, FBXO46, FAM110D, CEACAM19, TCOF1, URB1, CCR9, CCNG2, MAPK11, SPP2, NME3, FANCG, AGO1, CFAP36, ARPP19, E2F7, TMEM106B, LETM2, HNF1B, PLA2G4B, PCLAF, CCDC88A, LCA5L, TESK1, ERO1A,
ZNF180, AGXT, DYRK1A, MBOAT2, XPNPEP1, FGF8, CHAC2, FOXK1, KDM5B, CD8A, ZCCHC3, TSPAN5, GSC2, ABL1, BLOC1S1, EFCAB6, SLC4A11, PPM1H, SEC22A, ACBD5, CHD5, BICDL2, NPDC1, CALHM6, DMTN,
CFAP276, GP6, IMMP2L, CUEDC1, NAXE, ADGRL2, DRC4, HOXB1, CLBA1, COQ9, FEZF2, ZNF12, VIP, YLPM1, DENND1C, ZNF22, SFXN3, BRD7, TOMM40, PSMB10, MRPL21, EIF3C, PROKR1, ARAF, TMEM60,
BIRC6, GGA1, FYB1, RNF38, EIPR1, RNF4, CCDC92, CEBPD, SEL1L3, FAM171A1, CYRIB, CLDN17, RALGAPA1, PGBDF, PCSK2, LIG3, P2RX1, RAB12, CUL9, RBCK1, EIF1AY, ZGPAT, ZNF446, CCDC9B, C7orf25,
CLIC1, SRGAP3, ARFGAP3, MAK16, ADTRP, NWD2, ANKRD52, C1QTNF9B, ITGB7, SUGCT, DMBT1, MAP4K1, ADRB1, NEURL4, NCBP1, RSPH4A, TAOK1, MAN2A2, ZFYVE27, STAT4, DPY19L1, NMRK2, MIDN, UBL4A, MYSM1,
WRAP53, CCND1, ARHGAP9, LSM6, RICTOR, JDP2, CADM4, BLOC1S2, KIFAP3, OTUD7B, RAB1A, RASAL3, SNX7, MXD1, DSN1, RANBP9, FBXO11, EPOP, TRPM8, GPR18, SH3BGRL3, GAL3ST1, NAGPA, NOP2, ADAD1,
FXYD7, PAOX, FAAP24, SKAP2, HABP2, ZCCHC24, HOXB3, ID2, EZH2, PLK5, TCTN2, F13B, INSYN1, RPS6KB2, KRT24, ADIPOR1, FAM167B, ANKRD61, TAF2, FUT1, COCH, CXCR6, FADD, SAMD4B, LYRM1,
TINAGL1, RIC1, MLIP, RAB11FIP2, FBXW11, PPP1R1A, EPAS1, ATRX, ABRA, TBXT, PCK2, LARGE1, SMTNL1, TRIM11, ADAT1, HMGCLL1, FBN2, KRABD3, AGPAT1, FAM131B, CDH26, BLVRB, DIS3L2, PCLO, HACL2,
ZNF469, ESM1, PCK1, AREG, TBC1D22B, OCSTAMP, STAMBP, NDUFAF3, CBR3, FST, NELFE, ACER1, PPFIBP2, MRPL51, INPP4A, THPO, KLHL2, FBXL14, TBPL1, CYTL1, NSRP1, EDN2, ZNF148, TFAP2D, PROCR,
CA11, SVIL, ICAM2, AMZ1, DGKE, DDN, MTBP, DCTPP1, NAT14, DHX38, FYN, PREX1, CMAS, EMC4, ARHGAP15, HTRA3, UBP1, IRF2, EXOSC10, CABP5, LRRC8B, ULK4, MRPS18C, DNAJB5, BORCS7,
UBE2B, CDH20, ANKRD12, JMJD4, DUSP9, LIMD2, CD7, RTN4RL1, RD3, CLEC18B, CATSPERZ, GUCY1A1, ABCD2, HMX2, DLG4, RFC5, DNASE1L2, MEGF8, ATG4B, DNAJC13, NOL3, KIF22, ARHGEF39, JMJD1C, ABCA3,
SAFB, SMPD4, BSN, DR1, FZD1, CDK15, SLC75A1, F7, SCMH1, BMX, MORC2, PPP6R3, TEP1, CTRB2, MPIG6B, IL1RAPL1, PALM2AKAP2, CA5A, CNR2, ZNF277, CXCL17, PDE7B, TTC8, HECW2, P3H2,
TTBK1, ATG9A, SKIC8, DUSP6, PPP2CB, PRRG3, PRKCB, GOPC, BCOR, RAB5IF, TNFRSF13C, ANPEP, ZNF282, ZFP91, TIMM44, PCGF2, RPS6KA3, MRAS, KIAA1549L, IKZF5, STX1A, POLR3G, GTF2A1, WWC1, DLGAP1,
PTGIS, PARP14, SUGP2, MCL1, MAT2B, CRACR2B, PIK3R1, BSND, DNAJB13, RUFY1, AIPL1, TMEM45A, TTPAL, KIAA0513, DNAJC10, NEGR1, SPRED1, CYREN, DPH1, TIMM29, STUM, IL1RAPL2, H2BC7, DENND4C, LGI1,
NKAPL, ASF1A, LINS1, FHIP2A, BRSK1, TRIL, OLIG2, ZNF416, LAT, PDE8B, CLDN9, PER1, NEIL3, RIPPLY3, TNR, RFLNB, NFATC4, MYO9B, CLP1, ASGR2, POLR2H, ELOVL4, PAF1, SIKE1, PDE7A,
NALCN, SNF8, C1QA, TTLL7, POLDIP2, KSR1, TSGA10IP, CCDC117, FUNDC1, LOC101928220, IL20RA, PSTPIP1, ATAD1, SACK1D, ENTPD1, LIN7A, HMGCL, IGFBPL1, TMA7, PSMG3, FBF1, IFT56, TAF4, RRP7A, HTR3A,
HOXD12, TMEM177, SAYSD1, UBE2R2, B3GNT7, NUSAP1, MYBPHL, CEBPE, PYGO1, PHACTR1, IL17RA, IGSF5, PPP1R14D, BOP1, GATB, SMARCE1, RETREG2, TMEM168, SIK2, TIPE1, HOXC12, TAS2R16, MCRIP2, KLHL42, SOX8,
HDAC4, SACK1F, EDEM2, FERRY3, ADCK2, NEK6, NQO1, MOB1B, NUDT3, TFPT, WDR33, TRIM28, HGS, SDCCAG8, TRMT1L, MTX1, TFCP2, OLFM1, CNOT4, IRGC, FIZ1, VPS37D, POLR3C, NXN, XRCC4,
VGF, RMI1, SLC25A20, F10, CDK17, TMEM38A, ZW10, C11orf68, FSCN1, PDK1, GPR20, ASIC2, CNEP1R1, SH2D4B, PRND, GLB1L2, NDFIP1, PIGC, CYP24A1, LNPEP, CREB3L4, ERCC6L2, TTYH3, TMEM106A, UBE2T,
INHA, RGL3, RNF168, CDK6, CCIN, FAM168B, CAMP, FANCL, CCHCR1, HBEGF, ATP6V1G2, RNF144A, PPM1K, EP300, ROM1, PPT2, ITPRIPL2, OVOS2P, SCAMP4, ARHGAP32, SEC61A1, DRAP1, HSF1, ADORA2B, THOP1,
FBXW7, EED, HECTD2, CLEC10A, ADCY9, ZNF436, CD72, MPP2, IL18, UPB1, PNRC2, BCL2L2, CBLN2, CKMT2, CELSR2, TGFBR1, CACNG3, BPGM, EPC2, ZC3H10, SULT1C2, ARF3, THAP1, TMEM86A, AP2A2,
RASAL2, TLE6, STEEP1, FRMD6, LARP1, ECHDC1, TCAF2, OBP2B, PAK5, METAP2, AKT1S1, MRPL36, NOCT, ARHGAP45, TMEM184C, HLF, EFHD2, VNN1, METTL13, NCKAP1L, TLR1, HOXA3, MRPL18, PTGIR, METTL25B,
DBX2, SMOX, DTX4, BOLA1, C9orf78, MED25, PDZRN3, EPB41L2, EMILIN3, FOXN2, SEPTIN6, ARHGEF5, CDK8, SPAG5, KCNMA1, SYTL2, KLHL28, GLCCI1, EMILIN1, DMRT2, COIL, CLDN23, EIF1AD, SOAT1, OIP5,
NMI, FBLN5, HYOU1, AGAP2, SHB, ARL15, TNRC18, PHLDA2, PPARG, MST1R, FKBP1A, UTP14A, GLYCTK, SLC2A13, TAL2, BEGAIN, TIMM17B, CACNA1D, KLF10, ACRV1, CA8, RGMB, BTRC, INTU, TUSC1,
CASP8, ZCWPW2, TSPAN17, SNAI1, ZC3H3, RDM1, TAP2, IRGQ, SLC25A51, LGALSL, CD19, ZRANB1, THBS1, ZNF595, BUD13, BAG4, GPAM, CLIP2, RSPO3, BKGD, ATG3, MBD1, CRISPLD1, BRIP1, ASB13,
MORN5, PPM1G, TAF1D, MRPS16, HAUS3, QTRT1, NRTN, VTI1A, GATAD2A, ITPRID1, ODAPH, SLC16A7, MACROH2A2, LIPF, FANCC, SOX30, GTF2H4, NAGK, DHRS7C, LTB4R, SLC27A5, CLK4, TMEM131, C11orf86, RBM10,
HAUS7, UGP2, ADRA1D, TRAPPC14, ADAM2, OSBPL8, SNRNP35, NAF1, POLR3H, GABRR1, CHD3, DRC1, MORC1, WDR62, CTSF, WRNIP1, CA4, PDHB, ATOH8, SNX15, XIAP, PROX2, NCAPD2, TBC1D20, CNOT1,
CERS5, SNTB2, SAPCD2, GARIN5A, DPPA5, AKT2, PDE4DIP, LALBA, NSL1, CBLB, BMP4, DNAJC21, EVC, USP30, SPRYD7, PGRMC2, TRAPPC6A, FIBIN, DEF6, SLC19A3, ZMYND15, ZNF697, OR51F2, CELF5, CNTF,
NUDT22, TAS2R41, YPEL2, PRXL2A, DNASE2B, LZIC, KRIT1, CIC, BIRC7, WASHC5, BATF3, TOP1, RTP4, MIMS2, FAM133B, TUBGCP2, FAM89A, PDXP, PRICKLE1, HAUS5, KCNA6, FBXL9P, CHD8, OMD, POMGNT1,
SLC4A10, TAB2, TSPAN14, LRG1, SPEF2, TAGAP, CXorf66, PDIA5, PADI3, TMEM121B, KDM7A, SEC14L1, GPR160, TRIM54, SERP2, USP51, CD40, TMOD4, MRPL53, EMID1, PPFIA2, F13A1, MPZ, PSRC1, GTF3C5,
MAN1B1, RCOR1, MAP3K11, CTNNA2, SPATS2L, LRRTM3, KCTD17, SDF2L1, KLF5, TMEM81, PCDH20, TVP23B, EPN2, FSTL4, SRL, RORB, POGLUT1, FBXO41, C10orf71, SGSM2, UBE2Q1, SEMA6B, FOXF2, C1QTNF2, MTA2,
KCNS2, CYP4F8, SLC25A46, ANKRD46, KYAT3, TMEM218, DRC10, MRPS34, MINDY3, FAM81B, DUSP26, DFFB, TAF5L, BHLHE23, TRIM3, CAVIN2, SLC9A5, FRS2, CADM2, ANXA7, TSPAN15, AKR1C4, USP49, ALX1, SLC9A9,
C15orf61, IL17B, FBXO43, SLC25A26, FGF1, EMP2, LECT2, CNOT2, CENPM, EHHADH, GRIN2A, CBLC, TFE3, ACVR1C, SLITRK1, CENPH, TRMT61A, C3orf70, IGF2BP3, C4orf46, C15orf40, ITGB4, NUDT9, PIP4K2C, FMC1,
CHRNA1, ATG4C, RRAGD, RNF113A, SNX10

Low expression (266):
IGFBP3, TEKT4, AVIL, SLC13A2, IL13RA2, ARSI, C1S, SMIM20, CPA6, TMX1, GSDME, DSCAM, YDJC, SLC26A1, GJD4, ABCA9, GBP3, CD44, RNF152, CST6, TPH2, FFAR2, RYR3, CCDC13, ADAM29,
NTF3, C1D, SLCO1B3, ABCB10, NR1H4, PLOD1, BTG4, CDC25C, BBS10, NACA, GPR65, OR4K1, SCRIB, PTDSS2, SHCBP1L, TPRA1, ABCD3, ANO6, CRB1, SLC35G2, INPP5B, PIK3C2B, NEU4, SLC18A1, CHD6,
TPST1, MRGPRD, AMY2B, PCSK6, RCN2, A1BG, IL15RA, ZDHHC11, OPN4, FAM161A, CANX, GOLGA7, EDNRA, SCAMP5, MRPS7, ARHGEF17, PSMB5, EDAR, WSCD1, SLCO3A1, CRTC3, PRR18, SCOC, S100A3, UCKL1,
PGM1, NDUFA6, GNG5, UXT, ATP2B3, AGFG1, MAPRE3, SMIM14, STXBP3, AQP5, ATN1, TCF12, KLKB1, TFF3, FSCN2, LAMTOR4, PACS2, CCDC6, UBE2L3, BATF, TPT1, IRAG1, ASPA, HDAC6, SEMA6D,
RAB29, S100B, NCOA7, MMGT1, JUP, BTC, DNAJC18, UBD, NRSN2, TECR, WWOX, ZNF219, EPHB1, CAPZA3, ELOVL6, ATP6V0B, BNIPL, MAFK, GTF2IRD1, C16orf95, INSIG1, KRT14, MARVELD3, SLC67A1, GRB10,
PBX3, CHCHD10, TRIM59, RPSA, RPL4, RND3, LRSAM1, ARHGAP6, ALDH3B1, AKNA, MYBBP1A, RBM4, SOS2, MGRN1, C4orf51, LRRC8A, PAIP2B, ZNF726, ITM2B, ARHGEF10, MOG, TCF25, CDC73, HECTD4, TBKBP1,
NCS1, TMEM255B, OLIG1, KIAA1328, SLC10A7, NHSL1, BST1, ATP11A, NAPEPLD, BPIFB6, GLTP, MEIOB, EVI2A, ARRB1, VTA1, MYBL1, SERINC3, NUP98, TUBB3, GP1BB, HDAC11, MGAM, CLSTN3, DCAF11, VAC14,
CR2, CCNK, TPPP3, GATC, ACTG2, FA2H, DKK1, SNAP47, DBX1, ALKBH4, TRPM2, KLHL18, RPS27A, SLC6A15, SEC61G, HOXB8, IL1B, RASGRP3, PSMB11, HNRNPH1, ALDH2, EHD4, SLC22A4, DGAT1, OAZ1,
B4GALT4, PIAS2, ANO4, ZFYVE21, UBXN1, LIMK2, CDK1, FASTKD1, GFRA1, ECH1, CCT4, DLL1, LSM12, TSPAN4, KAZN, RAD21, KIF2A, UBN2, PNKP, PAK2, UMPS, CDH24, TCF7L2, ST3GAL1, METTL26,
UNC45B, GAS2, SLC10A4, NRL, ARHGAP36, WDFY3, DYNC1I1, DQX1, MAG, PTGES3L, PLAU, STX18, GPR137, RAB4A, ATP6V0E2, ACTBL2, ATP13A4, REEP1, CREBZF, ANKRD34B, CFDP1, MOK, TMEM9, SPAST, SLC22A2,
ASB11, ALDH5A1, FAM185A, NDUFS3, NDRG2, CMTM5, PRSS27, EXOSC5, TJAP1, NPR2, PSMA6, DNAJC9, RNF13, GUF1, SPON1, TMEM163
